# cataract 39 multiple types

Organism: Danio rerio
Source: Alliance of Genome Resources disease annotations
Evidence codes: IEA electronic annotation

A cataract that has material basis in heterozygous mutation in the CRYGB gene on chromosome 2q34.

Associated genes (13):
- crygs3 (crystallin, gamma S3): implicated via orthology, IEA based on CRYGB (Hsa), Crygb (Mmu)
- crygmx (crystallin, gamma MX): implicated via orthology, IEA based on Crygb (Mmu)
- crygm2b (crystallin, gamma M2b): implicated via orthology, IEA based on CRYGB (Hsa), Crygb (Mmu)
- crygm5 (crystallin, gamma M5): implicated via orthology, IEA based on CRYGB (Hsa), Crygb (Mmu)
- si:dkey-57a22.14 (si:dkey-57a22.14): implicated via orthology, IEA based on CRYGB (Hsa), Crygb (Mmu)
- crygm4 (crystallin, gamma M4): implicated via orthology, IEA based on CRYGB (Hsa), Crygb (Mmu)
- crygm2f (crystallin, gamma M2f): implicated via orthology, IEA based on CRYGB (Hsa), Crygb (Mmu)
- crygm2a (crystallin, gamma M2a): implicated via orthology, IEA based on CRYGB (Hsa), Crygb (Mmu)
- crygm7 (crystallin, gamma M7): implicated via orthology, IEA based on CRYGB (Hsa), Crygb (Mmu)
- crygm2e (crystallin, gamma M2e): implicated via orthology, IEA based on CRYGB (Hsa), Crygb (Mmu)
- crygmxl1 (crystallin, gamma MX, like 1): implicated via orthology, IEA based on CRYGB (Hsa), Crygb (Mmu)
- crygm6 (crystallin, gamma M6): implicated via orthology, IEA based on CRYGB (Hsa), Crygb (Mmu)
- crygm2c (crystallin, gamma M2c): implicated via orthology, IEA based on CRYGB (Hsa), Crygb (Mmu)

Identifier: DOID:0110236
Synonyms: autosomal dominant cataract 39 multiple types; autosomal dominant cataract, multiple types 2; CTRCT39
Parent terms: is a autosomal dominant disease; is a cataract
